Factor: CASP8AP2 (caspase 8 associated protein 2)
Species: Homo sapiens
Database: ChIP-Atlas target genes
Method: ChIP-seq peaks within 1 kb of the transcription start site, averaged over public experiments; at most 1,000 genes are listed

Genes ranked by mean peak score (25):
RGPD2 RGPD1 MTRNR2L8 MTRNR2L2 MTRNR2L10 MTRNR2L6 MTRNR2L9 H4C15 H4C14 H4C12 H4C11 H4C8 H1-2 H4C2 HEMK2 H3C2 H2BC11 H2AC11 H2AC4 SNX16 H4C5 MRPL40 HIRA H2BC21 H2AC20
